# renal carcinoma

Organism: Homo sapiens
Source: Harmonizome dataset DISEASES Text-mining Gene-Disease Association Evidence Scores
Set type: disease
Association: gene-disease associations from automated text-mining of biomedical literature
Measurement: association by text-mining

A kidney cancer that derives_from the lining of the proximal convoluted tubule (the very small tubes in the kidney that filter the blood and remove waste products). (Human Disease Ontology, DOID_4451)

Genes (829):
IL2, VHL, MTOR, TFE3, CA9, IFNA1, PRCC, FLCN, FH, KRT7, ZNF135, SLC49A4, VEGFA, PDPN, HIF1A, AMACR, SRMS, CDH6, TFEB, PBRM1, IFNA2, PAX8, CDH16, PAX2, TP53,
MET, TSC2, ELOC, CUL2, ELOB, TPX2, EPAS1, SETD2, CD4, CDH1, AKT1, FLT1, EGFR, CD34, CRP, CSF2, CD70, NCAM1, PTEN, TPBG, MLANA, FHIT, PCNA, IL6, ASPSCR1,
CCND1, FGF2, HLA-A, ABCB1, RBX1, CD6, KRT20, S100A1, HLA-B, TNFSF10, RNF139, B3GAT1, SMUG1, ALPP, ARPP21, ALPG, ALPL, MMP2, TNF, KDR, CLDN8, IFNA10, IL21, EGLN3, SDHB,
PDGFRB, WT1, HBA1, MITF, HLA-C, PVALB, MIR210, HBA2, KDM5C, PRKN, TYMP, BIRC5, RASSF1, PTHLH, MMP9, CA12, SLC2A1, ZHX2, CD44, NNMT, COL18A1, PLIN2, SCHIP1, IFNA21, TGFB1,
ENO2, IL4, KANK1, HAVCR1, ERBB2, JADE1, IFNA17, MUC1, LRCH4, FLT3, CD80, CTLA4, CD83, BAP1, SPAG4, B2M, FASLG, SDHC, STAT3, CD68, LRRC2, FOXP3, KANK4, EIF4EBP1, CASP3,
MAGEA9B, MAGEA9, SRC, ICAM1, SYP, CALB2, FN1, KDM6A, SYCN, NKX2-1, MAGEA6, MIR21, TSC1, TG, GJB1, ANXA2, ABHD14A, BAX, AQP1, NAPSA, HIVEP3, ROS1, KRT8, MKI67, SFRP1,
VCL, SDHD, CXCL12, RET, PTPRG, CDH2, NONO, SPINT2, LLGL1, HLA-G, ZNF77, CHGA, CDKN1A, CLTC, MSLN, TAP1, MT1G, SMARCB1, SDHA, TFCP2L1, PITX1, NDRG2, HGF, EGLN2, CLDN7,
HEPACAM, CORO6, KANK3, ACOT6, INO80D, TMEM213, ZNF600, AMMECR1L, MDM2, SIGLEC7, FBXO47, POLR2A, C4orf46, LCK, PDGFRA, ALB, RNF112, LRRC3B, GSTA3, GSTA2, GSTA4, PKM, PRAME, PTGS2, GSTA1,
FABP7, TGFBR2, TCF21, EZH2, CDCP1, FUT4, CAV1, ALK, GSTP1, CASP8, CXCR4, UPK3A, RCC2, SLC17A5, DDX23, FER, VIM, RPLP0, F8, KISS1, CTSK, ZFP3, GNG4, CXCR3, CD86,
TMSB4XP8, IL1B, ABCG2, AFP, IFNAR2, CASP9, FTL, CDKN1B, ANXA4, HDAC9, MGP, KRT5, VBP1, VEGFC, BCL2, ELOA, HNF4A, KLF8, FNIP1, SECTM1, LAP3, IL2RA, KIT, CD69, FGF1,
TRAF3, DLL4, EFHD1, FOLH1, HIF1AN, DNTT, FTH1, CCNB1, IL36RN, LIMCH1, KANK2, ATP6V1G3, KRT34, RALYL, LMAN2, BSG, RGS5, IGFBP3, HRAS, FAM107A, H3-7, FADS1, PLAU, H3-3A, H3-3B,
KISS1R, REN, PTH, FZR1, DKK3, HNF1B, KAAG1, RNF185, GAL3ST1, ANPEP, CDKN2A, SKP2, KLHL35, TIMP1, INHA, CXXC4, PRF1, LGALS3, RPS6KB1, ITPR2, MIR10B, SMARCA2, STC2, ZNF419, MMP7,
SPP1, STAT1, BNIP3, IFNB1, CXCL9, LGALS1, KHK, PGR, CD82, GGT1, CMTM8, L1CAM, GSN, BCL2L1, THRB, EN2, TNS1, TMC5, SEMA5B, JUN, IGF1, TNS3, FLT4, POFUT4, UBE2QL1,
TIMP2, EPOR, TTYH2, CXCL8, TXLNA, STK10, PTGER4, IGF1R, LUC7L3, TMED6, TYMS, PTER, SSH3, IFNA8, APAF1, GATA3, RELA, RAP1GAP, ZNF773, ITGAM, ACTL8, RHEBL1, RPS9, UQCR11, ELAVL1,
KRT19, EPHA2, VASH1, NOTCH1, ZNF410, PNCK, AXL, ARID1A, SETD3, GSTM1, SLC35G2, DNAJB8, PPIA, CXCL10, DUSP9, ESR1, ABCC3, ANKRD11, CACNG7, MAD2L2, ORAI3, NCR1, MIB1, POLR1H, CCDC8,
IL7, NKX1-1, PSMB11, NKIRAS1, NDUFS7, DKK2, ANTXR1, CDK2, MIR145, TMEM74, LDHA, CD40, LOX, KLK3, NUP54, IL26, SSH2, SLFN5, GATA5, SPINK7, PXN, IL13, RPTOR, CCND3, FGFR1,
THBS1, GSTT1, GSTT4, ETNPPL, LRIG1, BPHL, CD247, DNMT1, TRIM8, KMT2B, GBP4, ZSCAN18, FSCN1, LAMA4, ANGPT2, LATS1, BKGD, PARD3, ANXA5, CDH11, PMEL, FGF5, TRIM9, TOP1, ORC2,
SYNGR3, EBNA1BP2, VDR, TBC1D8, RARB, FUBP3, ESM1, CIBAR1, CRABP2, JAK1, JAK3, TERT, CUL1, CXCL5, CD27, IGF2, TEAD3, MICA, MSL2, ZEB2, CYP1A1, CSF1R, ACTG1, PCDH8, CMTM3,
ZNF346, LEFTY1, ANGPT1, CXCL16, MAL2, PIDD1, PCDHGC3, PKMYT1, NR5A1, MIR184, DAPK1, TFEC, NME1-NME2, EIF4E, LYPD1, DKK4, GPANK1, KRAS, ACTB, ANAPC2, FSCN3, MIR215, SFN, CT83, VCAM1,
DNAJC12, DEFB1, AR, BTBD2, SYT6, CACYBP, ADGRB1, CD276, KLK1, TEX15, SEMA6A, PPWD1, ANXA3, XIAP, TRMT1, OVOL1, MAPK14, FBN2, MCM8, ALOX12, HP, KHDRBS2, GPX7, ICAM2, YBX3,
HPR, FSCN2, KLLN, SOD2, NFX1, APP, KLF10, ZNF35, EDN2, TMEM176B, PSMD7, KLRK1, MAP1LC3B, FADD, IL4R, ANKRD17, ZNF3, SEMG1, FAXDC2, SHH, OR5AC2, GSTM2, CHMP1A, PPAT, RPS6,
RBM6, EPHB1, KRT18, TK1, ITGA2, CXCL11, PPARG, GSS, LAMP3, S100A4, SNX16, PAQR3, PACRG, ANGPTL4, CALCA, TYRO3, TRAF1, GEMIN4, CD58, CD79A, TGM2, CDK4, MLH1, PRDX3, NME2,
IL10, IFNL1, TBPL1, REL, MMP1, PGF, HSP90AA1, TNFRSF10C, BCL2L11, MSH2, NMUR1, FCGR1A, RAB35, ACP3, RXRA, PROM1, ILK, CA2, GPNMB, SCGN, NFKBIA, CXCL14, FYN, MGAT3, GAS6,
CYP2D7, HPN, TUBB, TPM4, ETV2, GLI1, CAVIN4, DLEC1, RBMS1, EGF, SAA1, MXI1, ANG, BNC1, SYDE1, PRDM16, NRAS, HNRNPUL1, CYP3A4, P2RX5, PPIG, OIP5, PDCD4, GOLGA4, CYP2D6,
PEBP1, OXA1L, CHD2, DOK4, BAZ1A, HORMAD1, SCUBE3, AHRR, HDLBP, IGHV3-30, EPRS1, SELE, TPD52L2, CD74, ITPKA, SYNJ2BP, COBL, CD1C, HPRT1, SST, FNIP2, HMBS, ORAI1, DLG2, ITGB1,
CDH4, MAGEA3, TMSB4X, IL1A, MIR221, PLG, CILK1, PSMB10, IFNA6, CDAN1, IL15, EBAG9, ANKS1B, ZNF10, ADAMTS1, SLFN12, POLR2G, CXADR, GAPDH, BMP7, SNX27, GAGE1, LEF1, BIRC7, SEPTIN5,
ABCC1, E2F1, CCR4, SLC34A2, MAP3K20, ENG, WASF2, GZMB, ERBB4, TTC21A, FXYD2, RICTOR, MAGED4B, HMGN5, MAGED4, MIR17, CISH, CLU, CDH9, SRXN1, PRODH, TXN, CTSD, RAB37, DCC,
PROM2, PDCD5, RASSF5, RPRM, TXNDC5, NOX4, UNC5D, HCK, CD151, DMRT2, DPYD, IFNAR1, ABL2, TYR, FGFR2, FOS, TIMP3, PTBP2, HEY1, TNFRSF10B, CYP1B1, CD9, KRT14, TIAM1, EDNRB,
MECOM, CAP1, GOT2, HSPA4, SULF2, PMS2, HPGDS, NFAT5, PSMD14, CTNNA1, MST1, C1orf174, TPM3, EML4, CTTN, AKT2, ZFP42, CA6, TPD52L1, CADM4, C1QBP, ETF1, LZTS1, PRM1, EPB41L1,
ARID2, SHARPIN, SLC16A1, SOSTDC1, TGFB3, ANGPT4, FZD3, BAMBI, MAML1, PNN, TGFB2, PLIN3, PAX3, SLC25A1, CDC73, GATM, CLEC2A, CPM, DNM2, APEH, HAS3, ITGB2, INSR, MAP1LC3C, OCRL,
POLI, RCC1, ACAT1, KEAP1, UBIAD1, BHMT, MIRLET7C, MYOG, EPCAM, SEPTIN2, THY1, WNT5A, FCGRT, ELF3, MYEF2, CALB1, CUL3, SDHAF2, AKR1B10, BRAF, FLI1, HAS2, SLC2A9, TXNRD2, RHEB,
CUBN, KIF1B, TICAM2, TBL2, PKLR, MIR222, MB, MEF2C, BMP6, CDR2, SGK1, EDNRA, PHF12, UBE2S, KITLG, THBD, FBXW7, CCNA2, AQP3, MMP10, RBPJ, HAS1, PML, MN1, PTCH1,
WNT3A, CDC25A, MUC4, NQO1, TGFBI, DES, MMP11, LRP2, PDE8A, ITGA4, POU3F2, TBXT, MMP14, EGR1, HGS, NPM1, COXFA4, DDX17, PGPEP1, GAGE12I, AKR1C3, ATP5MC2, MUC6, TFAP2A, CRYZ,
STK11, IRF1, GRP, CLCNKB
